# Psoriasis

Organism: Homo sapiens
Source: DisGeNET, all sources
Class: Disease or Syndrome

Score 0.3 or more (57):
STAT3, CARD14, VEGFA, IL12B, IL13, TNFAIP3, TYK2, TNIP1, TRAF3IP2, ERAP1, IL23R, RNF114, NOS2, IFIH1, GJB2, RIGI, FBXL19, CSMD1, CRP, HLA-C, IL1B, IL4, IL6, SERPINB8, S100A7,
TNF, TP53, IL23A, LCE3B, LCE3C, IL36RN, TGFA, APOE, REL, CSF2, PPARG, CAT, NFKBIA, PCNA, ZNF816, IFNLR1, RUNX3, MKI67, REN, PTTG1, VNN3P, SOD2, VNN2, VNN1, CYP2S1,
LCE3D, TAGAP, HCAR2, CP, CARM1, ZC3H12C, AP1S3

Score 0.1 to 0.3 (260):
ITGB2, TTC7A, HLA-B, IL10, SPTLC2, ARPC4, IL19, CCHCR1, PDE4A, PTPN22, NFKB1, NOD2, RUNX1, TLR4, TNFSF15, AHR, IL2RA, ITGAL, GATD3, HCP5, CDKAL1, COG6, IL27, CD40, FUT2,
NFATC1, NOTCH1, TNFRSF1A, ERAP2, BTD, CD6, IL1R1, SMAD3, PTPN2, STAT2, PRKRA, TNFRSF6B, AIM2, SPATA2, CD226, FNDC3A, BANK1, ZMIZ1, ANKRD55, JAZF1, ZGLP1, ACO1, ACTA2, ADCY3, ADCY7,
ALDH2, PRDM1, MYRF, TMEM258, CAMK2G, CAMP, CAST, CASR, CDKN2A, CDKN2D, CDSN, CFL1, CLCN6, CREM, CS, DAG1, DAP, ACE, DNMT3A, GPR183, ERN1, ESR2, ETS1, F9, BPTF,
FLG, NR5A2, GART, GBA1LP, GCKR, GNA12, GPR35, HLA-A, HLA-DQA1, HLA-DRB1, IFNG, IFNGR2, IL1A, IL6R, CXCL8, IL15, IL17A, IL18, KLRC1, KRT17, MGMT, MST1, NPPA, PLAU, PRKCB,
PRKCQ, MAPK1, PTPRN2, RDX, REG1A, REV3L, RPS6KB1, RPS26, ATXN2, SLIT3, SON, STK11, SUOX, ELOA, ICAM5, UBE2L3, VDR, TNFRSF14, IL18R1, KSR1, ASAP2, BSN, SKAP2, FIBP, OSMR,
ATG5, NPEPPS, RGS6, IKBKE, PRORP, SETD1A, ZFYVE16, SCRN1, KEAP1, ELMO1, SH2B3, RAD50, GLYAT, PSORS4, DNAJB4, CEP43, PKIG, POLI, SP140, ATXN2L, PARK7, ZNF365, SBNO2, MYT1L, FNBP1,
SYNE2, PLCL2, ADGRL2, CLEC16A, SLC9A8, CRB1, UBBP4, IL17RA, USP49, GPR160, ACAD8, IL37, IL17B, UQCR10, DONSON, DELEC1, IL20, IL22, FOXP3, IGF2-AS, TLR7, HDAC7, KLF13, UBASH3A, GIPC2,
RASIP1, SIRAL2, PPP2R3C, ATG16L1, RIC8B, INAVA, EXOC2, PAK5, IL21, BACH2, THADA, GAL3ST2, CARD9, CHST8, ELOVL6, CPEB4, NDFIP1, TSPAN14, QTRT1, BLTP1, MYPN, NKD1, KCNH7, AP5B1, ANKRD30A,
SLC60A2, IL17F, STX1B, RMI2, ANTXR2, NXPE1, LRRK2, NRAD1, ZPBP2, RAVER1, ZNF831, RBM45, LINC01620, PUS10, CMC1, RDUR, RNF145, DENND1B, SLC39A11, TRIM65, HIPK1, ITPRID1, LRRC43, BLOC1S2, FAM177A1,
CAVIN1, LURAP1L, PUDPP2, UBAC2, C17orf67, CCDST, IRGM, LINC02213, C1orf141, REL-DT, TEX41, MIR146A, CARINH, KPRP, TRAF3IP2-AS1, LINC00598, INS-IGF2, KPLCE, SPMIP7, ELOA-AS1, ZNF816-ZNF321P, RTEL1-TNFRSF6B, IFNG-AS1, CHROMR, LINC01250,
TH2LCRR, LINC00824, LINC01147, LINC00993, LINC02863, CCR5AS, LINC01714, LINC02571, LINC01932, H3P13

Score below 0.1, mostly text-mined (991):
EGF, IL9, LEP, MTHFR, PIK3CD, PIK3CG, S100A9, CCL2, TGFB1, CCRL2, EIF2AK1, IL17C, CCR6, DEFB4A, IL2, PIK3CA, PIK3CB, TLR2, ADIPOQ, HT, AREG, JAK1, PI3, PRL, TRBV20OR9-2,
TEK, TP63, IL36R, CCL27, MIR21, MIR31, DEFB4B, EGFR, IFNA1, IFNA13, IGF1, IL1RN, S100A8, S100B, CCL20, TAP1, IL24, ADAM33, TSLP, IL33, NLRP3, PSORS1C1, MICA, AKT1, CHI3L1,
MAPK14, EDN1, GOT2, GSTM1, CXCL10, RPSA, LCN2, NGF, PON1, MAPK3, PSMD7, CCL17, SLC2A1, STAT4, TAC1, ARHGEF2, RABEPK, LANCL1, EBNA1BP2, SIRT1, TLR9, RETN, PSORS6, IL38, SLCO6A1,
ARMH1, PSORS9, GSTK1, MIR155, MIR203A, H3P28, H3P10, ACR, CCND1, CD79A, CCR5, CRK, CSTA, FCGR3A, FGF7, FLNB, GRN, CXCL1, GSTT1, HLA-DPB1, HMGB1, HMOX1, JUN, KIR2DS1, KRT16,
MTX1, PPARD, MAPK8, PLAAT4, S100A1, SERPINB3, CCL5, CCL22, SELE, SLC22A4, SOAT1, ADAM17, TIMP3, TNFRSF1B, WNT5A, AIMP2, USO1, KYNU, GRAP2, NXF1, AHSA1, SEC14L2, RNF19A, POLDIP2, MYDGF,
PSORS5, NFKBIZ, S100A7A, ADAMTSL5, MIR223, MIR99A, LOC102723407, LOC102724971, AGER, ANXA6, APOA1, APOB, C4A, C4B, CA2, CALCA, CASP1, CAV1, CD1A, CD1D, ACKR2, CRH, CSF3, DUSP1, FN1,
GATA3, GSTM2, HIF1A, HP, HES1, HSP90AA1, IFI27, IFN1@, CXCR2, ISG20, ITGAE, ITGAX, IVL, JUNB, KDR, KIR3DL1, LGALS3, LORICRIN, LOXL2, LTA, MIF, CXCL9, MMP2, NF1, NFE2L2,
OPRM1, PECAM1, SERPINA1, POU5F1, KLK7, RARRES2, TAP2, TGM1, TRPV1, FZD5, FOSL1, CDR3, MBTPS1, RIPK1, SOCS3, NHERF1, TREX2, HPGDS, PIPOX, TLR8, IL17D, DEFB103B, IL36G, SLURP1, ZNF750,
DEFB104A, PSORS1C2, CCL4L1, DEFB103A, DEFB104B, CCR2, PSORS1C3, GATD3B, ACTB, AGT, ALB, ANGPT1, ANGPT2, BCL2, BDNF, BSG, C5AR1, CD14, CD27, TNFSF8, CD34, CD40LG, CD69, CCR4, CCR7,
CMKLR1, CLDN3, CTLA4, CTNNB1, CTSG, CTSS, CX3CR1, CYP1A1, CYP24A1, CYP27A1, CYP27B1, DEFB1, DPP4, TSC22D3, HBEGF, DUT, S1PR1, ELANE, EPAS1, ESR1, ETFA, F2RL1, FABP4, FCGR2A, FCGR3B,
FGF2, FOXO1, FLT4, FOS, FOSB, GABPA, GCG, GEM, CCR10, HLA-DOA, HNRNPA1, HTR2A, IFI16, CCN1, IL4R, IL7, CXCR1, IL12RB2, IRF1, IRF2, IRF5, ITGAM, JAK2, JUND, KRT14,
LPA, MBL2, MC1R, MMP9, MRC1, ABCC1, MUC1, NOS3, NOTCH2, NOTCH4, NT5E, OAS2, OLR1, TNFRSF11B, ORM1, REG3A, PDCD1, PDE3A, ABCB1, PLAT, PLG, POMC, KLK6, PTEN, RBP1,
RELA, RPE65, S100A4, SAA1, SAA2, SERPINB4, CCL4, CCL19, CXCL11, CX3CL1, SELP, SELPLG, SHBG, SLC6A4, SLC22A5, SOX9, SPP1, TRIM21, STAT1, SYT1, TFPI, TGM2, TGM3, TIMP1, TNFRSF4,
UBE2N, UVRAG, VIP, TNFSF10, NR1I2, BCL10, MYOM2, IL32, TGM5, ABCG2, CCL4L2, PCLAF, AKT3, NR1H3, SEMA3A, CPQ, HAX1, GNLY, PDPN, MALT1, CKAP4, WDHD1, DKK1, TRIM32, QPCT,
KLK5, NAT9, CD274, ISYNA1, IL20RB, SLCO1C1, SLC52A1, IL26, BTNL2, S100A14, NLN, RPTOR, MIB1, ACE2, HRH4, ROBO3, GORASP1, IL25, ACD, WNK1, SLC12A8, OPN4, IL22RA2, OR2AG1, COPD,
IFNL1, LCE3A, MIR126, MIR210, MIR17HG, MIR424, C4B_2, NAT1, NAT2, AOC1, ACACA, ADA, ADCYAP1, ADH1B, PARP1, ADRA1B, JAG1, AGTR1, AHCY, ALOX12, ALOX15, ALOX15B, AMH, ANPEP, SLC25A5,
ANXA1, ANXA2, BIRC2, APP, APRT, FAS, FASLG, AQP1, AQP3, ARG1, STS, ASIP, ATP5F1A, BCL3, TNFRSF17, CFB, BMI1, BMP4, BMP6, BMX, BST2, C3, VPS51, CACNA1A, SLC25A20,
CAPN1, CASP3, CASP5, CCK, CCKAR, CCKBR, CCNB1, CD1B, CD1C, CD19, CD28, CD86, TNFRSF8, SCARB1, CD38, ENTPD1, CD47, CD59, CD68, CDC6, CDH13, CDK2, CDK4, CDK5, CDKN1A,
CDKN2B, CEBPD, CETN1, CHRNA4, CLC, CLU, CCR1, CNR1, COMT, COX8A, CRABP1, CRHR1, CRHR2, CST6, CCN2, CTSB, CTSL, CTSV, CYBB, CYLD, CYP2B6, CYP2C19, CYP2D6, CYP2E1, CYP3A4,
DBH, AKR1C1, DHFR, DLAT, DNASE1, ATN1, ECM1, EDA, LPAR1, EGR1, EIF4E, SERPINB1, ELN, EMP1, ENG, EPHB2, EZH2, F3, F13A1, FABP1, FABP7, FANCE, EFEMP1, FCN2, FOXC1,
FOXO3, FLT1, FLT3, FOSL2, FPR2, MTOR, ACKR1, FZD2, IFI6, GAPDH, GCHFR, GH1, CBLIF, GJA1, GLP1R, CXCR3, GPR15, MCHR1, FFAR2, GPX1, GPX4, GRIN1, CXCL2, GSK3B, GSTP1,
GZMA, GZMB, CFH, HLA-DMA, HLA-DMB, HLA-DQA2, HLA-DQB1, HLA-DRB5, HLA-E, HLA-G, FOXA1, HOXA5, HSPA1A, HSPA1B, HSPB1, HSPB2, HSPD1, HTC2, HTR1A, HTR3A, IARS1, ICAM1, ID1, ID4, IFNAR1,
IFNB1, IGF1R, IGF2, IGH, IL1RAP, IL3, IL9R, IL12A, IL12RB1, IL13RA1, IL13RA2, IL15RA, IL16, TNFRSF9, INSRR, IRAK1, IRF3, KIR3DL2, KIR3DS1, KLK1, KLRC2, KRT7, KRT10, LAG3, LAMP1,
LGALS1, LNPEP, LRP6, LRP5, LYN, LYZ, SMAD2, SMAD7, MCAM, SMCP, MDM2, MFAP1, MGAT5, MGST2, MME, MMP8, MMP10, MMP12, MMP19, MNAT1, CD200, MT-CO2, MYD88, NAGLU, NAP1L1,
NCAM1, NEDD8, NFATC2, NFATC4, NFKBIL1, NHS, GNE, NME1, NME2, NRTN, NTRK1, NTS, NTSR1, NR4A2, OPRK1, OSM, OXA1L, P2RX7, FURIN, SERPINE1, SERPINB2, CNTN3, PRKN, PDC, PDE4B,
PDE4D, PDE7A, SERPINF1, PF4, PGF, PGR, PHB1, PKD1, PLA2G1B, PLA2G2A, PLCD1, POLR2G, PPARA, PPBP, PPP3R1, PPP6C, PRELP, PRKCZ, MAPK9, PSAP, PSMB8, PSMB9, PSMD9, PTH, PTGS1,
PTPN1, PTPN6, PTPN11, PTPRC, PTX3, PZP, MOK, RARA, RARRES1, RBP4, RENBP, TRIM27, RPA1, RYR1, S100A2, S100A12, TSPAN31, MSMO1, SCN7A, CCL3, CCL7, CCL21, CXCL5, SDC1, CXCL12,
SEA, SETMAR, SFRP4, SFTPD, ST6GAL1, SLC22A1, SLPI, SNAI1, SNRNP70, SOD3, SRF, STAT6, AURKA, TAL1, TAT, TAFAZZIN, TBCC, TCF3, TCF7L2, TCF19, TRGV5, THBS1, TIMP4, TLE1, TLR1,
TNNT1, TNXB, TPM1, TPM2, TPO, TRAF6, TRPC6, TXK, TYR, UGT8, VCAM1, WNT7B, WNT10B, WT1, XBP1, YWHAZ, ZFP36, ZNF148, CXCR4, PSORS3, DDX39B, PLA2G7, NR4A3, FGF23, NRIP1,
FZD8, PLA2G10, NR0B2, GALR3, HAT1, LMO4, TNFSF11, AOC3, AKR1C3, SOCS1, TNFSF12, TNFRSF11A, TNFRSF10B, NRP1, CD84, GGH, CDK5R1, APLN, SPHK1, BAIAP3, BTRC, HSPB3, PGLYRP1, GPRC5A, USP2,
SYNGR1, LRRFIP1, RPS6KA5, MAPKAPK2, CD163, PPIG, NAPSA, RNF7, LMTK1, ISG15, BMS1, FAM20B, FGF19, ACOT8, TANK, EDIL3, BCAP31, EBI3, PDZK1IP1, LHFPL6, DDX39A, SPRY2, TRAIP, TLR6, SEMA4D,
ZNRD2, MRPL28, TACC2, SLCO1B1, POSTN, KHDRBS3, DCTN6, TNFSF13B, B3GNT2, PTTG2, MASP2, NES, NCKAP1, HPSE, LYVE1, SUB1, RAB40B, COPS5, SPINK5, KLK11, LILRA3, SLC7A9, PWP1, KLK8, TREX1,
COPE, IKZF3, NLRP1, CD93, STAB1, DMXL2, SATB2, BRD4, TNFRSF13B, SMUG1, PLXNB2, SH3BP4, TFIP11, PRDX5, PNISR, PCDHGA12, TES, OPTC, FGF21, EHF, SLC17A5, IL36B, R3HCC1L, TRAJ23, NXT1,
TBK1, CRNN, IL21R, TAS2R13, SOST, TMED7, SDF4, HSPA14, CKLF, TNFRSF12A, POMP, SUCO, TRMO, SCLY, MED15, PIAS4, NBAS, CD244, CALML5, IL20RA, DUOX1, RIPK4, NANS, TREM1, DGCR8,
IL17RD, TET2, MOCOS, PRO2268, MSX2P1, ITLN1, WDR11, ACOT13, ZC4H2, SULF2, SPHK2, SLC12A9, AKR1B10, PGLYRP4, KIR2DL5A, MAVS, SEMA6A, NCOA5, TRIB3, SUGP1, GRHL3, CXCL16, JAM2, IL22RA1, PROK2,
ATOD1, AZI2, CLEC7A, MARCKSL1, IL23R, LYNX1, FYCO1, MUL1, NAA16, TIPE2, CLMN, VASH2, EHMT1, WLS, GRHL2, NAA25, ZC3H12A, SCUBE1, SLC38A1, SHARPIN, TLCD3B, ANGPTL6, STK40, SPINK7, RNASE7,
IL17RC, DMKN, MUC16, CDCA5, PIK3IP1, TXNRD3, PGLYRP3, TNFRSF13C, OSCP1, PSORS8, TEPSIN, QTGAL, GLIS1, YDJC, PLB1, FGD5, AMOT, CBLL2, SPRED1, C16orf82, OLIG3, ELAPOR2, VAMAS6, IPMK, CADM2,
PCSK9, TAB3, CXCL17, SLC9C2, TCAIM, HCG22, LINC02693, LINC01193, HCP5B, TICAM2, IL31, SUMO4, NPSR1, GPR15LG, RTL1, MIRLET7B, MIR122, MIR125A, MIR125B1, MIR130A, MIR143, MIR145, MIR17, MIR187, MIR197,
MIR19A, MIR20A, MIR221, TNFSF12-TNFSF13, SLURP2, MXRA7, MIR330, MIR340, MIR369, PLF, WG, PRR9, MIR146B, MIR492, MIR193B, MIR486-1, POU5F1P3, POU5F1P4, NME1-NME2, HNRNPA1P10, POTEF, MIR876, MIR744, C20orf181, CD24,
KLLN, PRINS, MIR320B1, TMED7-TICAM2, AAA1, PWAR6, COMMD3-BMI1, MIR4516, MIR6731, LINC02210-CRHR1, UPK3B, LOC110806262, LYNX1-SLURP2, LINC02605, H3P9, H3P23

UMLS: C0033860
